activation of blood coagulation via clotting cascade
Mus musculus, Gene Ontology annotations

Any process that initiates the clotting cascade of blood coagulation, a cascade of plasma enzymes that is triggered following damage to blood vessels, leading to formation of a clot.

Identifier: GO:0002543
Synonyms: activation of clotting cascade
Parent terms: is a positive regulation of blood coagulation; part of acute inflammatory response
Aspect: biological process
Evidence codes: IDA direct assay; IEA electronic annotation; ISO sequence orthology; NAS non-traceable author statement

Genes annotated directly (3):
- Ano6 (anoctamin 6): involved in, IEA; ISO
- F3 (coagulation factor III, tissue factor): involved in, ISO
- Vwf (Von Willebrand factor): acts upstream of or within, IDA PMID:30573509

Complexes and other annotated entities (1):
- Coagulation factor VIIa - tissue factor complex: involved in, NAS PMID:18640965
